GNF-PF-3343
Homo sapiens, DGIdb

Targets (5):
- RAD54L (RAD54 like): DTC
- TP53 (tumor protein p53): DTC
- POLB (DNA polymerase beta): DTC
- NFE2L2 (NFE2 like bZIP transcription factor 2): DTC
- RAD52 (RAD52 DNA repair protein): DTC
